# Wee1

Organism: Mus musculus
Source: miEAA, miRTarBase mature

microRNAs (2):
- mmu-miR-15a-5p
- mmu-miR-219a-5p
